# positive regulation of epithelial to mesenchymal transition

Organism: Xenopus tropicalis
Source: Gene Ontology annotations
Aspect: biological process
Evidence codes: IBA biological aspect of ancestor; ISS sequence or structural similarity

Any process that increases the rate, frequency, or extent of epithelial to mesenchymal transition. Epithelial to mesenchymal transition is where an epithelial cell loses apical/basolateral polarity, severs intercellular adhesive junctions, degrades basement membrane components and becomes a migratory mesenchymal cell.

Genes annotated directly (3):
- dab2 (Dab, mitogen-responsive phosphoprotein, homolog 2): involved in, IBA
- loxl2 (lysyl oxidase like 2): acts upstream of or within, ISS
- olfm1 (olfactomedin 1): acts upstream of or within, ISS

Identifier: GO:0010718
Parent terms: is a regulation of epithelial to mesenchymal transition; is a positive regulation of cell differentiation; is a positive regulation of multicellular organismal process
Regulates: positively regulates epithelial to mesenchymal transition
